Organism: Homo sapiens
Source: Harmonizome dataset GO Molecular Function Annotations 2023
Set type: molecular function
Association: gene-molecular function associations from curated gene annotations
Measurement: association by literature curation

Genes (14):
UBOX5 STUB1 ANAPC11 UBE4B UBE2K RBX1 PELI2 PRPF19 PPIL2 AMFR UBE4A UBR5 TRAF6 PELI1

Gene list: ubiquitin-ubiquitin ligase activity
Isoenergetic transfer of ubiquitin from one protein to an existing ubiquitin chain via the reaction X-ubiquitin + Y-ubiquitin -> Y-ubiquitin-ubiquitin + X, where both the X-ubiquitin and Y-ubiquitin-ubiquitin linkages are thioester bonds between the C-terminal glycine of ubiquitin and a sulfhydryl side group of a cysteine residue. (Gene Ontology, GO_0034450)
Link: http://amigo.geneontology.org/amigo/term/GO:0034450
